Mesothelial cell, Epithelium
Homo sapiens, CellMarker 2.0

Cell Ontology: CL:0000077
Papers: Spatiotemporal analysis of human intestinal development at single-cell resolution. Cell 2021 (PMID 33406409)
Tissue: Epithelium
Condition: normal

Marker genes (18):
- MYH11 (myosin heavy chain 11): experiment (PMID 33406409)
- ADAMDEC1 (ADAM like decysin 1): experiment (PMID 33406409)
- ACTA2 (actin alpha 2, smooth muscle): experiment (PMID 33406409)
- TYMS (thymidylate synthetase): experiment (PMID 33406409)
- GINS2 (GINS complex subunit 2): experiment (PMID 33406409)
- HPGD (15-hydroxyprostaglandin dehydrogenase): experiment (PMID 33406409)
- MKI67 (marker of proliferation Ki-67): experiment (PMID 33406409)
- CENPF (centromere protein F): experiment (PMID 33406409)
- TOP2A (DNA topoisomerase II alpha): experiment (PMID 33406409)
- IL18 (interleukin 18): experiment (PMID 33406409)
- PCLAF (PCNA clamp associated factor): experiment (PMID 33406409)
- ADAM28 (ADAM metallopeptidase domain 28): experiment (PMID 33406409)
- STX2 (syntaxin 2): experiment (PMID 33406409)
- SOX6 (SRY-box transcription factor 6): experiment (PMID 33406409)
- GATA6 (GATA binding protein 6): experiment (PMID 33406409)
- MFAP4 (microfibril associated protein 4): experiment (PMID 33406409)
- GREM2 (gremlin 2, DAN family BMP antagonist): experiment (PMID 33406409)
- WNT10A (Wnt family member 10A): experiment (PMID 33406409)
